MAZINDOL
Homo sapiens, Probes & Drugs

Targets (8):
- SLC6A4 (solute carrier family 6 member 4): inhibitor; biochemical pActivity 6.64; cellular pActivity 7.27
- OPRM1 (opioid receptor mu 1): biochemical pActivity 4.8
- HRH1 (histamine receptor H1): biochemical pActivity 5.12
- SLC6A3 (solute carrier family 6 member 3): inhibitor; biochemical pActivity 7.37; cellular pActivity 7.42
- EDNRB (endothelin receptor type B): biochemical pActivity 4.48
- ADORA3 (adenosine A3 receptor): biochemical pActivity 5.02
- SLC6A2 (solute carrier family 6 member 2): inhibitor; biochemical pActivity 7.57; cellular pActivity 7.95
- SIGMAR1 (sigma receptor chaperone 1): biochemical pActivity 6.63
